TG(18:3(9Z,12Z,15Z)/22:4(7Z,10Z,13Z,16Z)/o-18:0)
Homo sapiens, Harmonizome dataset HMDB Metabolites of Enzymes

Link: http://www.hmdb.ca/metabolites/HMDB55301
Set type: metabolite
Association: protein-metabolite associations by manual literature curation
Measurement: association by literature curation

Genes (34):
- LIPG (lipase G, endothelial type)
- CPT1B (carnitine palmitoyltransferase 1B)
- PNLIPRP2 (pancreatic lipase related protein 2 (gene/pseudogene))
- CD36 (CD36 molecule (CD36 blood group))
- APOB (apolipoprotein B)
- PLB1 (phospholipase B1)
- PNLIP (pancreatic lipase)
- CES1 (carboxylesterase 1)
- CEL (carboxyl ester lipase)
- MTTP (microsomal triglyceride transfer protein)
- PNLIPRP1 (pancreatic lipase related protein 1)
- CPT1A (carnitine palmitoyltransferase 1A)
- LPL (lipoprotein lipase)
- APOA4 (apolipoprotein A4)
- PNPLA3 (patatin like domain 3, 1-acylglycerol-3-phosphate O-acyltransferase)
- LIPE (lipase E, hormone sensitive type)
- MOGAT1 (monoacylglycerol O-acyltransferase 1)
- P4HB (prolyl 4-hydroxylase subunit beta)
- MOGAT2 (monoacylglycerol O-acyltransferase 2)
- DGAT2 (diacylglycerol O-acyltransferase 2)
- PNPLA4 (patatin like domain 4, phospholipase and triacylglycerol lipase)
- SLC27A1 (solute carrier family 27 member 1)
- APOC3 (apolipoprotein C3)
- LIPF (lipase F, gastric type)
- APOE (apolipoprotein E)
- APOA5 (apolipoprotein A5)
- CETP (cholesteryl ester transfer protein)
- LIPA (lipase A, lysosomal acid type)
- CPT2 (carnitine palmitoyltransferase 2)
- MGLL (monoglyceride lipase)
- DGAT1 (diacylglycerol O-acyltransferase 1)
- LIPC (lipase C, hepatic type)
- APOA1 (apolipoprotein A1)
- MOGAT3 (monoacylglycerol O-acyltransferase 3)
